Relations of Homo sapiens PCDHA11 in curated interaction databases, through Pathway Commons

PCDHA11 interacts with ADAM22 (BioGRID) [PMID 33961781]; CRK (IntAct) [PMID 17474147]; CYB5R1 (BioGRID) [PMID 33961781]; ITFG1 (BioGRID) [PMID 33961781]; LONP2 (BioGRID) [PMID 33961781]; PCDH1 (BioGRID) [PMID 33961781]; PCDHA1 (BioGRID) [PMID 33961781]; PCDHA10 (IntAct/BioGRID) [PMID 28514442, 33961781]; PCDHA12 (IntAct/BioGRID) [PMID 28514442, 33961781]; PCDHA3 (IntAct/BioGRID) [PMID 28514442, 33961781]; PCDHA4 (IntAct/BioGRID) [PMID 28514442, 33961781]; PCDHA9 (BioGRID) [PMID 33961781]; PCDHAC2 (BioGRID) [PMID 33961781]; PCDHB14 (BioGRID) [PMID 33961781]; PCDHGA10 (BioGRID) [PMID 33961781]; RIN3 (IntAct/BioGRID) [PMID 32552912]; RPL23 (BioGRID) [PMID 33961781]; SMPD2 (BioGRID) [PMID 33961781].